early-onset vitamin B6-dependent epilepsy 4
Drosophila melanogaster, Alliance of Genome Resources disease annotations

A pyridoxine-dependent epilepsy that has material basis in homozygous or compound heterozygous mutation in the ALDH7A1 gene on chromosome 5q23.2.

Identifier: DOID:0070519
Synonyms: AASA dehydrogenase deficiency; antiquitin deficiency; EPEO4; EPILEPSY, EARLY-ONSET, 4, VITAMIN B6-DEPENDENT; PDE-ALDH7A1
Parent terms: is a pyridoxine-dependent epilepsy
Evidence codes: IEA electronic annotation

Associated genes (1):
- Aldh7A1 (Aldehyde dehydrogenase 7 family member A1): implicated via orthology, IEA based on ALDH7A1 (Hsa)
